Organism: Homo sapiens
Source: Harmonizome dataset ENCODE Transcription Factor Binding Site Profiles (part 2 of 3)
Set type: transcription factor binding site profile
Association: gene-transcription factor binding site profile associations by binding of transcription factor near transcription start site of gene in cell line
Measurement: transcription factor DNA-binding by ChIP-seq

Genes, continued:
HIF1A, HIF1AN, HIGD2A, HILPDA, HINFP, HINT1, HINT3, HIPK1, HIPK3, HIRA, HIRIP3, HIVEP1, HIVEP2, HLCS, HLF, HLTF, HM13, HMBOX1, HMBS, HMGA1, HMGA1P7, HMGA2, HMGB1, HMGB2, HMGCR,
HMGN1, HMGN2, HMGN3, HMGN4, HMGXB3, HMMR, HMOX2, HNMT, HNRNPA0, HNRNPA1, HNRNPA1L2, HNRNPA1P10, HNRNPA2B1, HNRNPA3, HNRNPAB, HNRNPC, HNRNPD, HNRNPDL, HNRNPF, HNRNPH1, HNRNPH3, HNRNPK, HNRNPL, HNRNPR, HNRNPU,
HNRNPUL1, HNRNPUL2, HNRNPUL2-BSCL2, HOMER1, HOOK2, HOPX, HOXB9, HPD, HPDL, HPN, HPRT1, HPS3, HPS4, HPS5, HPSE, HPVC1, HPX, HR, HRAS, HRK, HS6ST1, HSBP1L1, HSCB, HSD17B7P2, HSD3B7,
HSF2, HSF2BP, HSP90AA1, HSP90AB1, HSP90B1, HSPA14, HSPA1L, HSPA2, HSPA4, HSPA4L, HSPA5, HSPA8, HSPA9, HSPB1, HSPB9, HSPBAP1, HSPBP1, HSPD1, HSPE1, HSPE1-MOB4, HSPG2, HSPH1, HTATIP2, HTATSF1, HTR5A,
HTRA2, HUS1, HYCC2, HYKK, HYPK, IAH1, IARS1, IBA57, IBTK, ICA1, ICA1L, ICAM5, ICE1, ICE2, ID1, ID2, IDE, IDH3A, IDH3B, IDH3G, IDI1, IDUA, IER2, IFI27L1, IFIT5,
IFITM1, IFITM3, IFNA1, IFNAR1, IFNAR2, IFNGR1, IFRD2, IFT122, IFT140, IFT38, IFT46, IFT56, IFT57, IFT70A, IFT74, IFT81, IGDCC3, IGF1R, IGF2BP2, IGFBP1, IGHMBP2, IGSF10, IGSF11, IGSF9, IKBIP,
IKBKB, IKBKG, IKZF2, IKZF5, IL12A, IL13RA1, IL17D, IL17RA, IL17RB, IL1RAP, IL20, IL24, IL27, IL27RA, IL40, IL4I1, IL5RA, IL6, ILDR1, ILF2, ILF3, ILK, IMMP2L, IMMT, IMP3,
IMP4, IMPA2, IMPACT, IMPDH2, ING3, ING5, INGX, INKA1, INKA2, INO80, INO80B, INO80B-WBP1, INO80C, INO80E, INPP5F, INPP5K, INSIG2, INSM1, INSR, INSYN2B, INTS1, INTS10, INTS12, INTS13, INTS14,
INTS15, INTS2, INTS3, INTS4, INTS5, INTS7, INTS9, IP6K1, IP6K2, IPMK, IPO11, IPO13, IPO4, IPO7, IQCB1, IQCH, IQCK, IQSEC3, IQUB, IRAK1, IRAK1BP1, IRAK4, IREB2, IRF2BP1, IRF2BP2,
IRF2BPL, IRF3, IRGM, IRS1, IRX3, IRX4, IRX5, ISCA1, ISG20, ISG20L2, ISM1, ISOC1, ISOC2, IST1, ISY1, ISY1-RAB43, ITFG2, ITGA2, ITGAV, ITGB1, ITGB1BP1, ITGB2, ITGB3BP, ITGB8, ITPA,
ITPR1, ITPRID2, ITSN1, IVD, IVNS1ABP, JADE1, JADE2, JAG2, JAGN1, JAK2, JARID2, JCAD, JKAMP, JMJD4, JMJD6, JMY, JOSD1, JOSD2, JPH1, JPT1, JPT2, JPX, JRK, JTB, JUP,
KAAG1, KANK2, KANSL1L, KANSL2, KANSL3, KARS1, KAT2A, KAT5, KAT6B, KAT7, KATNA1, KATNB1, KAZALD1, KBTBD3, KBTBD4, KBTBD6, KBTBD7, KBTBD8, KCNAB2, KCNE1, KCNH8, KCNJ3, KCNJ8, KCNK5, KCNK6,
KCNMB4, KCNQ1OT1, KCNQ4, KCTD11, KCTD13, KCTD20, KCTD3, KCTD5, KCTD9, KDF1, KDM1A, KDM1B, KDM3A, KDM4B, KDM4C, KDM5A, KDM5B, KDM5C, KDM6B, KDM8, KEAP1, KGD4, KHDC1, KHDC4, KHDRBS1,
KHK, KIAA0319, KIAA0319L, KIAA0586, KIAA0753, KIAA1143, KIAA1586, KIAA1958, KICS2, KIF11, KIF15, KIF20A, KIF20B, KIF21A, KIF23, KIF26A, KIF2A, KIF2B, KIF5B, KIF6, KIF9, KIFBP, KIN, KISS1, KITLG,
KIZ, KLC2, KLC4, KLF1, KLF10, KLF11, KLF16, KLF3, KLF4, KLF9, KLHDC10, KLHDC2, KLHDC3, KLHL11, KLHL12, KLHL17, KLHL18, KLHL21, KLHL28, KLHL32, KLHL42, KLHL7, KLHL8, KLHL9, KLLN,
KMT2D, KMT2E, KMT5B, KMT5C, KNL1, KNOP1, KNTC1, KPNA1, KPNA2, KPNA3, KPNA4, KPNA5, KPNA6, KPNB1, KRI1, KRIT1, KRR1, KRT19, KRT80, KRTAP10-5, KRTAP12-2, KRTAP3-3, KRTCAP3, KSR2, KTI12,
KXD1, L2HGDH, L3HYPDH, LACC1, LACTB, LACTB2, LAIR1, LAMC1, LAMP1, LAMTOR1, LAMTOR2, LAMTOR4, LAMTOR5, LANCL2, LAP3, LAPTM4A, LARP1B, LARP4, LARS1, LARS2, LAS1L, LATS1, LATS2, LCA5L, LCMT2,
LCORL, LDAH, LDB1, LDHA, LDLR, LDLRAD1, LDLRAD3, LDOC1, LEKR1, LEMD3, LENG8, LENG9, LEO1, LETM1, LETMD1, LGALS13, LHX2, LIAS, LIAT1, LIG1, LIG3, LIMD1, LIMS1, LIN52, LIN54,
LIN7C, LIN9, LINC00115, LINC00324, LINC00469, LINC00471, LINC00485, LINC00612, LINC01011, LINC01465, LINC01547, LINC01555, LINC01600, LINC01621, LINC01816, LINC02860, LINC02908, LINC02914, LINC03042, LINS1, LIPA, LIPT1, LIPT2, LLGL2, LLPH,
LMBRD1, LMBRD2, LMLN, LMNA, LMNB1, LMNB2, LMX1B, LNP1, LNPEP, LNX1, LNX2, LOC100128164, LOC100128531, LOC100129361, LOC100129518, LOC100129917, LOC100129935, LOC100130264, LOC100130950, LOC100131564, LOC100131691, LOC100132356, LOC100133091, LOC100133315, LOC100134368,
LOC100270746, LOC100287015, LOC100287042, LOC100288181, LOC100288748, LOC100288842, LOC100288911, LOC100289230, LOC100289361, LOC100289511, LOC100289561, LOC100499484, LOC100499489, LOC100505549, LOC100505658, LOC100506023, LOC100506083, LOC100506207, LOC100506368, LOC100506469, LOC100506746, LOC100506804, LOC100506844, LOC100507053, LOC100507217,
LOC100507250, LOC100507373, LOC100507501, LOC100507557, LOC100507564, LOC100507600, LOC100507634, LOC100630918, LOC100630923, LOC150776, LOC154761, LOC256880, LOC257396, LOC283332, LOC283335, LOC283922, LOC284023, LOC284950, LOC285074, LOC286190, LOC339807, LOC344967, LOC399815, LOC440028, LOC440434,
LOC440600, LOC554223, LOC642846, LOC643339, LOC643406, LOC643770, LOC644656, LOC644961, LOC646762, LOC646903, LOC647323, LOC652276, LOC728175, LOC728323, LOC728554, LOC728739, LOC728752, LOC729506, LOC729911, LOC81691, LOC93622, LOH12CR2, LONP1, LONP2, LONRF2,
LOX, LPCAT4, LPIN3, LPXN, LRATD1, LRATD2, LRBA, LRFN2, LRFN4, LRIG2, LRP12, LRP2, LRP6, LRP8, LRPPRC, LRR1, LRRC26, LRRC27, LRRC28, LRRC34, LRRC37A3, LRRC40, LRRC41, LRRC47, LRRC49,
LRRC56, LRRC57, LRRC58, LRRC59, LRRC8B, LRRC8D, LRRFIP1, LRRFIP2, LRSAM1, LRWD1, LSG1, LSM10, LSM11, LSM14B, LSM3, LSM4, LSM5, LSM7, LSS, LTA4H, LTAP1, LTBR, LTO1, LTV1, LUC7L,
LUC7L2, LUC7L3, LURAP1L, LXN, LYAR, LYPD5, LYPLA1, LYPLAL1, LYRM1, LYRM2, LYRM4, LYRM7, LYSMD1, LZIC, LZTFL1, LZTR1, LZTS2, M6PR, MAB21L3, MACIR, MACO1, MACROD1, MACROD2, MACROH2A1, MAD2L1,
MAD2L1BP, MADD, MAFB, MAGED2, MAGI1, MAGOH, MAGOHB, MAIP1, MAK16, MAL2, MALAT1, MAML3, MAN1B1, MAN2C1, MANBA, MANBAL, MANEA, MANEAL, MANF, MAP10, MAP1LC3B, MAP2K1, MAP2K2, MAP2K3, MAP2K5,
MAP2K7, MAP3K1, MAP3K12, MAP3K13, MAP3K14, MAP3K20, MAP3K21, MAP3K5, MAP4, MAP4K1, MAP4K5, MAP6D1, MAP7, MAPDA, MAPK1, MAPK1IP1L, MAPK6, MAPK7, MAPK8IP3, MAPKAPK5, MAPKAPK5-AS1, MAPKBP1, MAPRE1, MAPT, MARCHF11,
MARCHF5, MARCHF6, MARCHF7, MARCHF9, MARS1, MARS2, MARVELD1, MARVELD2, MAST2, MASTL, MAT2A, MATCAP1, MATR3, MAVS, MAX, MAZ, MB, MBD3, MBD4, MBD5, MBD6, MBIP, MBLAC2, MBNL1, MBNL3,
MBOAT1, MBOAT7, MBTD1, MBTPS1, MBTPS2, MC1R, MC3R, MCAT, MCCC1, MCCC2, MCEE, MCF2L, MCF2L-AS1, MCFD2, MCIDAS, MCM2, MCM3, MCM3AP, MCM3AP-AS1, MCM4, MCM6, MCM7, MCM8, MCMBP, MCMDC2,
MCPH1, MCRIP2, MCRS1, MCTS1, MCTS2, MCUR1, MDC1, MDH1, MDH1B, MDH2, MDM4, MDN1, MDP1, MDS2, ME1, MEA1, MECR, MED10, MED11, MED12L, MED14, MED19, MED20, MED21, MED22,
MED30, MED4, MEF2A, MEF2D, MEIG1, MEIS1, MEIS2, MEMO1, MEPCE, MESD, MEST, MET, METAP1, METAP1D, METAP2, METTL1, METTL13, METTL14, METTL16, METTL21A, METTL23, METTL25, METTL25B, METTL26, METTL2A,
METTL2B, METTL3, METTL4, METTL5, METTL8, METTL9, MEX3B, MEX3C, MFAP1, MFAP3, MFAP3L, MFSD1, MFSD11, MFSD8, MGA, MGAT1, MGC72080, MGLL, MGME1, MGMT, MGRN1, MGST1, MGST3, MIAT, MICAL2,
MICAL3, MICOS10, MICOS10-NBL1, MICU1, MICU2, MIDEAS, MIEF1, MIER1, MIF, MIF4GD, MIGA1, MIMS1, MINDY2, MINPP1, MIPEP, MIPOL1, MIR1181, MIR1204, MIR125B2, MIR1282, MIR1287, MIR1292, MIR1306, MIR141, MIR1469,
MIR152, MIR153-1, MIR1538, MIR1539, MIR17, MIR17HG, MIR18A, MIR191, MIR1915, MIR1915HG, MIR193A, MIR19A, MIR200C, MIR20A, MIR2110, MIR3134, MIR3143, MIR3153, MIR3175, MIR3178, MIR3184, MIR3193, MIR3199-1, MIR3199-2, MIR320A,
MIR326, MIR345, MIR3610, MIR3613, MIR3618, MIR3621, MIR3649, MIR3651, MIR3652, MIR3656, MIR365A, MIR3661, MIR3684, MIR3912, MIR3913-1, MIR3913-2, MIR3935, MIR3939, MIR423, MIR425, MIR4258, MIR4426, MIR4429, MIR4434, MIR4435-1,
MIR4435-2, MIR4440, MIR4442, MIR4449, MIR4453, MIR4453HG, MIR4469, MIR4470, MIR4492, MIR4505, MIR4515, MIR4519, MIR4521, MIR4523, MIR4638, MIR4665, MIR4674, MIR4678, MIR4683, MIR4707, MIR4716, MIR4721, MIR4729, MIR4734, MIR4738,
MIR4754, MIR4784, MIR4795, MIR5095, MIR548AA2, MIR548AC, MIR554, MIR564, MIR572, MIR611, MIR632, MIR636, MIR659, MIR661, MIR663A, MIR718, MIR760, MIR762, MIR770, MIR92B, MIR933, MIRLET7I, MIS12, MIS18A, MIS18BP1,
MITD1, MITF, MIX23, MKKS, MKRN1, MKRN2, MKS1, MKX, MLEC, MLH1, MLH3, MLKL, MLLT1, MLLT10, MLPH, MLST8, MLXIP, MLYCD, MMAA, MMAB, MMACHC, MMADHC, MMP16, MMS19, MNAT1,
MNT, MOB4, MOCS2, MOCS3, MOK, MON1A, MORC2, MORF4L1, MORF4L2, MORN2, MOSPD2, MPC2, MPDU1, MPG, MPHOSPH10, MPI, MPLKIP, MPST, MPV17, MPZL1, MREG, MRFAP1, MRFAP1L1, MRGBP, MRI1,
MRM1, MRM3, MRNIP, MROH6, MROH8, MRPL1, MRPL11, MRPL12, MRPL13, MRPL15, MRPL16, MRPL17, MRPL18, MRPL19, MRPL2, MRPL20, MRPL21, MRPL23, MRPL24, MRPL27, MRPL3, MRPL30, MRPL32, MRPL33, MRPL34,
MRPL38, MRPL39, MRPL4, MRPL40, MRPL41, MRPL42, MRPL43, MRPL44, MRPL45, MRPL45P2, MRPL46, MRPL48, MRPL49, MRPL50, MRPL51, MRPL52, MRPL53, MRPL54, MRPL55, MRPL57, MRPL58, MRPS10, MRPS11, MRPS14, MRPS15,
MRPS16, MRPS17, MRPS18C, MRPS2, MRPS21, MRPS22, MRPS23, MRPS25, MRPS26, MRPS27, MRPS28, MRPS30, MRPS31, MRPS33, MRPS34, MRPS35, MRPS5, MRPS7, MRRF, MRS2, MRTFB, MRTO4, MSH3, MSI2, MSL2,
MSL3B, MSMO1, MSRB2, MST1R, MSTO1, MSTO2P, MT1X, MT2A, MTA2, MTAP, MTARC2, MTBP, MTCH2, MTCP1, MTDH, MTERF1, MTERF2, MTERF3, MTERF4, MTF1, MTF2, MTG1, MTG2, MTHFD1, MTHFD1L,
MTHFD2, MTHFD2L, MTHFR, MTHFS, MTIF2, MTIF3, MTMR1, MTMR10, MTMR6, MTMR9LP, MTNAP1, MTO1, MTPAP, MTR, MTRES1, MTREX, MTRF1, MTRFR, MTRR, MTTP, MTURN, MTUS1, MTX2, MTX3, MUC1,
MUC5B, MUTYH, MVB12A, MVK, MXD1, MXD3, MYB, MYBBP1A, MYCBP2, MYDGF, MYG1, MYH7B, MYH9, MYL12A, MYL6B, MYLIP, MYLK-AS1, MYNN, MYO19, MYO1H, MYO9A, MYO9B, MYOM3, MYPOP, MZF1,
MZT1, MZT2A, MZT2B, N4BP1, N4BP2, N4BP2L2, NAA10, NAA15, NAA16, NAA20, NAA25, NAA30, NAA35, NAA38, NAA50, NAAA, NAB2, NABP1, NABP2, NACA, NACC1, NADK, NADK2, NAE1, NAF1,
NAGK, NAGLU, NALF2, NAMPT, NANOS1, NANP, NANS, NAP1L1, NAP1L4, NAPEPLD, NAPG, NARF, NARS1, NARS2, NAT10, NAT9, NBEA, NBN, NCAM2, NCAPD2, NCAPD3, NCAPG, NCAPG2, NCBP1, NCBP2,
NCDN, NCEH1, NCK1, NCKAP5L, NCKIPSD, NCLN, NCOA3, NCOA5, NCOA7, NCOR1, NCR3LG1, NCS1, NDC1, NDC80, NDRG1, NDUFA1, NDUFA10, NDUFA11, NDUFA12, NDUFA3, NDUFA5, NDUFA6, NDUFA7, NDUFAB1, NDUFAF2,
NDUFAF3, NDUFAF4, NDUFAF5, NDUFAF6, NDUFAF7, NDUFAF8, NDUFB11, NDUFB2, NDUFB3, NDUFB6, NDUFB7, NDUFB9, NDUFC1, NDUFC2, NDUFC2-KCTD14, NDUFS1, NDUFS3, NDUFS5, NDUFS7, NDUFV1, NDUFV2, NDUFV3, NEAT1, NECAP1, NECAP2,
NECTIN2, NEDD4, NEK1, NEK11, NEK3, NEK7, NEK8, NELFA, NELFCD, NEMF, NEMP1, NEU3, NEURL3, NEURL4, NEUROG3, NF2, NFAT5, NFE2L1, NFE2L2, NFIA, NFIC, NFIX, NFKB1, NFKBIA, NFKBID,
NFX1, NFXL1, NFYA, NFYB, NFYC, NGLY1, NGRN, NHERF2, NHLRC1, NHLRC3, NHP2, NHSL3, NIF3L1, NIFK, NIM1K, NIP7, NIPA2, NIPBL, NIPSNAP1, NIPSNAP3A, NIPSNAP3B, NIT2, NKAPD1, NKAPP1, NKIRAS1,
NKIRAS2, NKRF, NKX2-8, NLE1, NLK, NLN, NMD3, NME1, NME1-NME2, NME2, NME3, NME6, NME7, NMI, NMNAT1, NMRAL1, NMT1, NMT2, NMU, NOA1, NOB1, NOC2L, NOC3L, NOC4L, NOCT,
NOG, NOL10, NOL11, NOL12, NOL6, NOL7, NOL8, NOL9, NOLC1, NOM1, NOMO2, NONO, NOP10, NOP14, NOP16, NOP2, NOP53, NOP56, NOP58, NOPCHAP1, NOTCH1, NOTCH2, NOTCH2NLA, NOTCH3, NOX5,
NPAS4, NPAT, NPDC1, NPHP4, NPL, NPM1, NPRL2, NPRL3, NPTN, NQO1, NQO2, NR0B2, NR1D1, NR1D2, NR1I3, NR2C1, NR2C2, NR4A2, NR4A3, NR6A1, NRAS, NRF1, NRSN2, NSA2, NSFL1C,
NSG2, NSMAF, NSMCE1, NSMCE3, NSMCE4A, NSRP1, NSUN2, NSUN3, NSUN4, NSUN5, NSUN5P1, NSUN5P2, NSUN6, NT5C, NT5C3A, NT5DC2, NT5DC3, NTMT1, NTRK1, NTRK2, NTSR2, NUB1, NUBP1, NUBPL, NUCKS1,
NUCLEOLIN, NUDC, NUDCD1, NUDCD2, NUDCD3, NUDT13, NUDT15, NUDT16L1, NUDT19, NUDT21, NUDT3, NUDT4, NUDT4B, NUDT5, NUDT6, NUDT9, NUF2, NUFIP1, NUFIP2, NUP107, NUP133, NUP153, NUP155, NUP160, NUP188,
NUP205, NUP210, NUP214, NUP35, NUP37, NUP42, NUP43, NUP50, NUP54, NUP58, NUP62, NUP85, NUP88, NUP93, NUP98, NUS1, NUTF2, NVL, NXF1, NXPE3, NXT1, OARD1, OAS1, OAT, OBI1,
OCIAD1, OCLN, ODAD1, ODAD4, ODC1, ODR4, OFD1, OGDH, OGFOD1, OGFOD2, OGFOD3, OGG1, OGT, OIP5-AS1, OLA1, OMA1, OPA1, OPA3, OPN3, OR10H3, OR10H4, OR10K2, OR11G2, OR13C2, OR13C5,
OR13D1, OR1D4, OR1D5, OR1E1, OR1E2, OR1J2, OR1L4, OR1L8, OR2A4, OR2AT4, OR2J2, OR2T1, OR2T10, OR3A3, OR4C13, OR4C3, OR4D1, OR4D2, OR4D5, OR4K14, OR4M2, OR6B3, ORC2, ORC3, ORC4,
ORC5, ORMDL1, OSBPL10, OSBPL1A, OSBPL2, OSBPL8, OSER1, OSGEP, OSGEPL1, OSTC, OSTM1, OTUB1, OTUD1, OTUD4, OTUD6B, OTULIN, OVOL2, OXLD1, OXSM, OXSR1, P2RX4, P2RY1, P3H4, P4HA1, P4HA3,
P4HTM, PA2G4, PA2G4P4, PAAF1, PABPC1, PABPC4, PACC1, PACRGL, PACS1, PACS2, PADI3, PAFAH1B2, PAFAH1B3, PAFAH2, PAGR1, PAICS, PAIP1, PAIP2, PAK1IP1, PAK2, PAK3, PALB2, PAM16, PAN2, PAN3,
PAN3-AS1, PANK1, PANK2, PANK3, PANX1, PAPLN, PAPOLA, PARD3, PARD3B, PARG, PARK7, PARL, PARP1, PARP16, PARP2, PARP3, PARP4, PARP6, PARP9, PARPBP, PARS2, PATJ, PATZ1, PAWR, PAXBP1,
PAXX, PBDC1, PBLD, PBRM1, PBX3, PC, PCBD2, PCBP1, PCBP1-AS1, PCBP2, PCCA, PCCB, PCDH1, PCDHA11, PCDHA3, PCDHA5, PCDHA6, PCDHA8, PCDHB3, PCDHGB4, PCDHGB5, PCDHGC3, PCED1A, PCF11, PCGF1,
PCID2, PCIF1, PCLO, PCM1, PCMT1, PCMTD1, PCNA-AS1, PCNP, PCNX2, PCNX4, PCOTH, PCSK6, PCYOX1, PCYOX1L, PCYT1A, PDAP1, PDCD10, PDCD11, PDCD2, PDCD2L, PDCD5, PDCD6, PDCD6IP, PDCL3, PDE12,
PDE1B, PDE4DIP, PDE7A, PDE8A, PDF, PDGFRL, PDHA1, PDHB, PDHX, PDIA3, PDIA4, PDIA5, PDIK1L, PDP2, PDPR, PDS5A, PDSS1, PDSS2, PDZD8, PDZK1, PEBP1, PEG10, PELP1, PEMT, PER1,
PER2, PET117, PEX1, PEX10, PEX13, PEX2, PEX26, PEX3, PEX5, PEX7, PFAS, PFDN5, PFKFB4, PFKP, PFN1, PFN2, PFN3, PGAM5, PGAP2, PGAP6, PGBD2, PGBD4, PGD, PGGT1B, PGK1,
PGLS, PGM1, PGM2, PGM2L1, PGP, PGR, PGRMC1, PGRMC2, PHAF1, PHAX, PHB1, PHB2, PHC3, PHF1, PHF10, PHF12, PHF14, PHF2, PHF20, PHF21A, PHF5A, PHF7, PHIP, PHKA1, PHLDA1,
PHLDA2, PHLPP1, PHOSPHO2, PHOSPHO2-KLHL23, PHPT1, PHTF2, PHYKPL, PI4K2A, PI4K2B, PIAS4, PIBF1, PICK1, PIERCE1, PIF1, PIGB, PIGF, PIGG, PIGH, PIGL, PIGM, PIGN, PIGO, PIGP, PIGS, PIGU,
PIGW, PIGY, PIH1D2, PIK3CB, PIK3IP1, PIK3R1, PIK3R3, PIKFYVE, PILRB, PIM3, PIMREG, PINX1, PIP4K2B, PIP4P1, PITHD1, PITPNB, PITPNC1, PITPNM1, PITRM1, PITX1, PJVK, PKM, PKN1, PKN2, PKNOX1,
PKP2, PKP3, PKP4, PLA2G12A, PLA2G4F, PLAA, PLAG1, PLAGL2, PLCB1, PLCB4, PLCD1, PLCD3, PLCXD2, PLD6, PLEKHA3, PLEKHA8P1, PLEKHB2, PLEKHF2, PLEKHG5, PLEKHH3, PLEKHJ1, PLEKHN1, PLK1, PLK2, PLK3,
PLK4, PLOD2, PLPP1, PLPP2, PLS1, PLSCR3, PM20D2, PMM2, PMPCA, PMPCB, PMS1, PMS2, PMS2P1, PMS2P4, PMVK, PNISR, PNKD, PNMA1, PNN, PNO1, PNP, PNPLA2, PNPLA6, PNPLA7, PNPLA8,
PNPO, PNPT1, PNRC2, POC1A, POC5, PODXL2, POFUT1, POFUT4, POGK, POGLUT1, POGLUT3, POLA1, POLD1, POLD2, POLE2, POLE3, POLE4, POLG, POLG2, POLH, POLI, POLK, POLM, POLR1A, POLR1B,
POLR1C, POLR1D, POLR1E, POLR1F, POLR1G, POLR1H, POLR2A, POLR2B, POLR2C, POLR2D, POLR2G, POLR2H, POLR2I, POLR2K, POLR2M, POLR3A, POLR3B, POLR3C, POLR3D, POLR3E, POLR3F, POLR3G, POLR3H, POLR3K, POM121,
POM121C, POMP, POMT1, POMZP3, PON2, POP1, POP5, POP7, POPDC2, POU2F1, POU6F1, PPA1, PPA2, PPAN, PPAN-P2RY11, PPARGC1B, PPAT, PPCDC, PPCS, PPFIA3, PPFIBP1, PPIA, PPIB, PPIC, PPID,
PPIE, PPIF, PPIG, PPIH, PPIL1, PPIL3, PPIL4, PPIP5K1, PPM1B, PPM1G, PPM1H, PPM1K, PPME1, PPP1CB, PPP1CC, PPP1R12A, PPP1R13L, PPP1R15B, PPP1R21, PPP1R26, PPP1R2C, PPP1R37, PPP1R3B, PPP1R3C, PPP1R3D,
PPP1R3E, PPP1R8, PPP2CA, PPP2R1A, PPP2R3B, PPP2R3C, PPP2R5C, PPP2R5E, PPP3CC, PPP3R1, PPP4R2, PPP4R3A, PPP4R3B, PPP5C, PPRC1, PPT1, PRADC1, PRC1, PRCC, PRCP, PRDM1, PRDM10, PRDM10-DT, PRDM15, PRDM5,
PRDM6, PRDX1, PRDX4, PRDX5, PRDX6, PRELID3A, PRELID3B, PREP, PREPL, PREX1, PRH1-PRR4, PRH2, PRICKLE3, PRKAB1, PRKAB2, PRKAR1A, PRKAR1B, PRKCE, PRKCH, PRKDC, PRKRA, PRMT1, PRMT2, PRMT2IP, PRMT3,
PRMT5, PRMT6, PRMT7, PRMT9, PRORP, PRORSD1P, PROSER1, PRP4K, PRPF18, PRPF19, PRPF3, PRPF31, PRPF38B, PRPF39, PRPF4, PRPF40A, PRPF6, PRPF8, PRPS1, PRPSAP1, PRPSAP2, PRR11, PRR12, PRR14L, PRR15L,
PRR16, PRR19, PRR7, PRRC1, PRRC2C, PRSS27, PRSS41, PSCA, PSMA2, PSMA3-AS1, PSMA4, PSMA5, PSMA6, PSMB1, PSMB10, PSMB2, PSMB3, PSMB4, PSMB5, PSMB6, PSMC1, PSMC4, PSMC5, PSMC6, PSMD1,
PSMD12, PSMD14, PSMD3, PSMD4, PSMD5, PSMD6, PSMD7, PSMD9, PSME3, PSME4, PSMG1, PSMG4, PSPH, PSRC1, PSTK, PTBP1, PTBP3, PTCD1, PTCD2, PTCD3, PTDSS1, PTDSS2, PTEN, PTGER3, PTGES3,
PTGR2, PTGR3, PTK2B, PTMA, PTP4A1, PTP4A2, PTPMT1, PTPN11, PTPN13, PTPN2, PTPN23, PTPN4, PTPRE, PTPRG, PTPRU, PTRH2, PTRHD1, PUF60, PUM1, PUM3, PURA, PURB, PUS1, PUS10, PUS7,
PUS7L, PUSL1, PVR, PVRIG, PVT1, PWP1, PWP2, PWWP2A, PWWP2B, PXT1, PYCR2, PYCR3, PYGB, PYGL, PYROXD1, PYROXD2, QARS, QPCTL, QRSL1, QSER1, QSOX2, QTGAL, QTMAN, QTRT1, QTRT2,
R3HCC1, R3HDM1, RAB10, RAB11A, RAB11FIP1, RAB11FIP2, RAB14, RAB17, RAB18, RAB1A, RAB21, RAB27B, RAB2B, RAB30, RAB33B, RAB34, RAB35, RAB39B, RAB3A, RAB3C, RAB40B, RAB4A, RAB5A, RAB5IF, RAB6A,
RAB7A, RABEPK, RABGAP1L, RABGGTA, RABGGTB, RABIF, RACGAP1, RACK1, RAD1, RAD17, RAD18, RAD21, RAD21-AS1, RAD23A, RAD23B, RAD50, RAD51AP1, RAD51D, RAD51L3-RFFL, RAD52, RAD54L, RAD9B, RAE1, RAF1, RALA,
RALBP1, RALGAPA1, RALGAPB, RALGDS, RALY, RAMAC, RAN, RANBP1, RANBP17, RANBP2, RANBP3, RANBP6, RANGAP1, RAP1B, RAP1GDS1, RAP2B, RAP2C, RAPGEF6, RARG, RARS1, RARS2, RASA1, RASA2, RASAL1, RASAL2

Gene list: MYC_MCF-7_hg19_3
